microRNA set: mir-17
Species: Rattus norvegicus
Database: miEAA, miRBase Family precursor

microRNAs (7):
- rno-mir-17-2
- rno-mir-106b
- rno-mir-93
- rno-mir-20a
- rno-mir-17-1
- rno-mir-20b
- rno-mir-18a
